Organism: Sus scrofa
Source: Gene Ontology annotations
Aspect: molecular function
Evidence codes: IBA biological aspect of ancestor; IDA direct assay; IEA electronic annotation

Genes annotated directly (3):
- GCGR: enables, IDA PMID:7527026; IEA
- GLP1R: enables, IEA; IBA
- GLP2R: enables, IBA

GO term: glucagon receptor activity
Combining with glucagon and transmitting the signal across the membrane by activating an associated G-protein; promotes the exchange of GDP for GTP on the alpha subunit of a heterotrimeric G-protein complex.
Identifier: GO:0004967
Parent terms: is a G protein-coupled peptide receptor activity
